G70894RY
Homo sapiens, Harmonizome dataset GlyGen Glycosylated Proteins

Link: https://glygen.org/glycan/G70894RY
Set type: glycan
Association: protein-ligand (chemical) associations curated from protein association studies
Measurement: association by literature curation

Genes (19):
- PTPRC (protein tyrosine phosphatase receptor type C)
- AZGP1 (alpha-2-glycoprotein 1, zinc-binding)
- LTF (lactotransferrin)
- LUM (lumican)
- ENTPD2 (ectonucleoside triphosphate diphosphohydrolase 2)
- EPO (erythropoietin)
- ICAM3 (intercellular adhesion molecule 3)
- TMEM87A (transmembrane protein 87A)
- ALCAM (activated leukocyte cell adhesion molecule)
- LAMP2 (lysosome associated membrane protein 2)
- CPB2 (carboxypeptidase B2)
- DSG2 (desmoglein 2)
- CD59 (CD59 molecule (CD59 blood group))
- TNC (tenascin C)
- SLC3A2 (solute carrier family 3 member 2)
- LAMP1 (lysosome associated membrane protein 1)
- CHRDL2 (chordin like 2)
- ORM2 (orosomucoid 2)
- TFPI (tissue factor pathway inhibitor)
